Organism: Homo sapiens
Source: Harmonizome dataset GeneSigDB Published Gene Signatures
Set type: PubMedID
Association: gene-PubMedID associations by PubMedID of publication reporting gene signature
Measurement: association by data aggregation

Genes (13):
- CAV2 (caveolin 2)
- ACAT1 (acetyl-CoA acetyltransferase 1)
- STX4 (syntaxin 4)
- DDC (dopa decarboxylase)
- PODXL (podocalyxin like)
- GSTA1 (glutathione S-transferase alpha 1)
- CAV1 (caveolin 1)
- CBR1 (carbonyl reductase 1)
- CA4 (carbonic anhydrase 4)
- RXRA (retinoid X receptor alpha)
- GSTM2 (glutathione S-transferase mu 2)
- RAMP2 (receptor activity modifying protein 2)
- STXBP1 (syntaxin binding protein 1)

Gene list: 19325563-Table2b
Study: PMID:19325563
Link: http://genesigdb.org/genesigdb/signaturedetail.jsp?signatureId=19325563-Table2b
